# resistance to chemicals: increased (erythromycin estolate)

Organism: Saccharomyces cerevisiae S288C
Source: Saccharomyces Genome Database phenotype annotations

Genes whose perturbation gives this phenotype (4):
- CCE1 (cruciform cutting endonuclease): null, classical genetics PMID:16337661
- DIN7 (exodeoxyribonuclease DIN7): null, classical genetics PMID:16337661
- MHR1 (mitochondrial 54S ribosomal protein mL67 MHR1): null, classical genetics PMID:16337661
- MSH1 (mismatch repair ATPase MSH1): null, classical genetics PMID:16337661

Parent terms: is a resistance to chemicals: increased
